# daz4

Organism: Homo sapiens
Source: Harmonizome dataset GeneRIF Biological Term Annotations
Set type: biological term
Association: gene-biological term associations from literature-supported statements describing functions of genes
Measurement: association by literature curation

deleted in azoospermia 4. This gene is a member of the DAZ gene family and is a candidate for the human Y-chromosomal azoospermia factor (AZF). Its expression is restricted to premeiotic germ cells, particularly in spermatogonia. It encodes an RNA-binding protein that is important for spermatogenesis. Four copies of this gene are found on chromosome Y within palindromic duplications; one pair of genes is part of the P2 palindrome and the second pair is part of the P1 palindrome. Each gene contains a 2.4 kb repeat including a 72-bp exon, called the DAZ repeat; the number of DAZ repeats is variable and there are several variations in the sequence of the DAZ repeat. Each copy of the gene also contains a 10.8 kb region that may be amplified; this region includes five exons that encode an RNA recognition motif (RRM) domain. This gene contains two copies of the 10.8 kb repeat. Alternatively spliced transcript variants encoding different isoforms have been described. [provided by RefSeq, Feb 2011] (NCBI Entrez Gene Database, 57135)

Genes (2):
DAZ2, DAZ4
